GO term: mitochondrial respiratory chain complex IV assembly
Species: Candida dubliniensis CD36
Database: Gene Ontology annotations
Description: The aggregation, arrangement and bonding together of a set of components to form respiratory chain complex IV (also known as cytochrome c oxidase) in the mitochondrial inner membrane.
Identifier: GO:0033617
Synonyms: mitochondrial cytochrome c oxidase assembly; mitochondrial cytochrome c oxidase complex assembly
Parent terms: is a respiratory chain complex IV assembly; is a mitochondrial respiratory chain complex assembly
Aspect: biological process
Evidence codes: IEA electronic annotation

Genes annotated directly (2):
- CD36_54240 (membrane insertase): acts upstream of or within, IEA
- CD36_62690 (uncharacterized protein): acts upstream of or within, IEA
